Organism: Homo sapiens
Source: Harmonizome dataset GeneRIF Biological Term Annotations
Set type: biological term
Association: gene-biological term associations from literature-supported statements describing functions of genes
Measurement: association by literature curation

Genes (94):
FLCN, FUT9, GALNT3, USB1, ATP6V1B1, TERF1, PLP1, SNCA, ASB2, CISD1, GNRHR, AICDA, HLCS, LDLR, MUC1, RUNX1, MYO6, CNOT12, STX1A, APTX, GALNT2, RLBP1, SCN10A, GRN, TCF12,
SUMO2, SNAP25, GALNT10, APOA1, SULT2B1, DKK1, CR1, F13A1, ASF1B, CGB3, CACNA1A, APOBEC3F, RABAC1, FUT3, CASR, EXT1, PLG, A4GALT, ABCG1, OGT, HSPB1, UGT1A1, FLNA, MIP, GALNT1,
STT3B, CA2, FBLN1, ASF1A, B4GALNT4, ATOX1, CHM, TNKS, VCAN, GLDC, XPC, TDH, PSIP1, C1GALT1, CYP27A1, AKR1B10, APOBEC3G, DMD, KCNH2, ABO, TCERG1, NPHS1, NEDD8, NQO1, TRAPPC2,
CYP21A2, KCNQ1, IL12RB1, FXN, DNAH11, PLTP, CYP19A1, B4GALT1, GGT1, TCIRG1, BMPR1A, CYLD, GARS1, APOB, PDIA2, PDE6A, SULT2A1, ACLY, IFNAR1

Gene list: acceptor
